Organism: Homo sapiens
Source: Harmonizome dataset PFOCR Pathway Figure Associations 2024
Set type: pathway
Association: protein-pathway associations extracted from figures in published literature
Measurement: association by literature curation

Genes (15):
GART, RRM2, TAF1A, KLK4, GAS7, HDAC1, KHSRP, GTF3C5, MTDH, ANAPC4, ZNF175, DDIT4, STAM, COMT, UTS2

Gene set: PMC2603135__F5
Integrated Bioinformatics for Radiation-Induced Pathway Analysis from Proteomics and Microarray Data (Pathway Figure Optical Character Recognition, )
Study: PMC2603135
Link: https://pfocr.wikipathways.org/figures/PMC2603135__F5.html
